microRNA set: positive regulation of endoplasmic reticulum tubular network organization (GO:1903373)
Species: Homo sapiens
Database: miEAA, GO Annotations indirect mature

microRNAs (187):
hsa-miR-5692c hsa-miR-548au-3p hsa-miR-548ah-5p hsa-miR-4743-5p hsa-miR-891a-3p hsa-miR-190a-3p hsa-miR-619-5p hsa-miR-892c-3p hsa-miR-6778-3p hsa-miR-93-5p hsa-miR-4796-3p hsa-miR-4736 hsa-miR-6785-5p hsa-miR-6795-5p hsa-miR-7111-5p hsa-miR-1228-3p hsa-miR-26b-5p hsa-miR-323a-3p hsa-miR-548ar-3p hsa-miR-6851-5p hsa-miR-3163 hsa-miR-7150 hsa-miR-1237-3p hsa-miR-526b-5p hsa-miR-374a-3p
hsa-miR-6506-5p hsa-miR-34a-5p hsa-miR-24-3p hsa-miR-637 hsa-miR-136-3p hsa-miR-6865-5p hsa-miR-6884-5p hsa-miR-374a-5p hsa-miR-377-3p hsa-miR-4677-5p hsa-miR-4284 hsa-miR-3672 hsa-miR-330-3p hsa-miR-1276 hsa-miR-887-5p hsa-miR-548am-3p hsa-miR-22-5p hsa-miR-526b-3p hsa-miR-548a-3p hsa-miR-186-5p hsa-miR-5693 hsa-miR-149-3p hsa-miR-5089-5p hsa-miR-18a-3p hsa-miR-3121-3p
hsa-miR-4276 hsa-miR-6086 hsa-miR-6799-5p hsa-miR-6768-5p hsa-miR-7109-5p hsa-miR-5692b hsa-miR-6807-5p hsa-miR-656-3p hsa-miR-3122 hsa-miR-6870-5p hsa-miR-100-3p hsa-miR-369-3p hsa-miR-7974 hsa-miR-548e-3p hsa-miR-5011-5p hsa-miR-4694-3p hsa-miR-4716-3p hsa-miR-4668-3p hsa-miR-208b-5p hsa-miR-5584-3p hsa-miR-4763-3p hsa-miR-6815-5p hsa-miR-6788-5p hsa-miR-1207-5p hsa-miR-20b-5p
hsa-miR-485-5p hsa-miR-449a hsa-miR-4735-5p hsa-miR-6798-5p hsa-miR-450a-1-3p hsa-miR-6773-3p hsa-miR-34c-5p hsa-miR-4687-3p hsa-miR-519d-3p hsa-miR-548ah-3p hsa-miR-5698 hsa-miR-3140-3p hsa-miR-6883-5p hsa-miR-5582-5p hsa-miR-5590-3p hsa-miR-8485 hsa-miR-1913 hsa-miR-135a-5p hsa-miR-548f-3p hsa-miR-4438 hsa-miR-21-5p hsa-miR-3688-5p hsa-miR-208a-5p hsa-miR-6722-3p hsa-miR-769-5p
hsa-miR-202-5p hsa-miR-3689a-3p hsa-miR-519b-3p hsa-miR-383-3p hsa-miR-8063 hsa-miR-6779-5p hsa-miR-17-5p hsa-let-7b-5p hsa-miR-3689c hsa-miR-328-5p hsa-miR-548aj-3p hsa-miR-1909-3p hsa-miR-548x-3p hsa-miR-4505 hsa-miR-4698 hsa-miR-374b-5p hsa-miR-644a hsa-miR-2116-5p hsa-miR-135b-5p hsa-miR-7106-5p hsa-miR-6765-3p hsa-miR-20a-5p hsa-miR-155-5p hsa-miR-519a-3p hsa-miR-106b-5p
hsa-miR-6504-3p hsa-miR-106a-5p hsa-miR-564 hsa-miR-142-5p hsa-miR-6792-3p hsa-miR-519c-3p hsa-miR-3609 hsa-miR-5583-3p hsa-miR-337-3p hsa-miR-4676-3p hsa-miR-124-3p hsa-miR-6780a-5p hsa-miR-548az-3p hsa-miR-3689d hsa-miR-6844 hsa-miR-548aq-3p hsa-miR-889-5p hsa-miR-4731-5p hsa-miR-4723-5p hsa-miR-6794-5p hsa-miR-3689b-3p hsa-miR-6134 hsa-miR-30b-3p hsa-miR-4728-5p hsa-miR-5589-5p
hsa-miR-548j-3p hsa-miR-4701-5p hsa-miR-4528 hsa-miR-548ae-3p hsa-miR-324-3p hsa-miR-449b-5p hsa-miR-7977 hsa-miR-1260b hsa-miR-6513-5p hsa-miR-452-5p hsa-miR-4691-5p hsa-miR-548g-3p hsa-miR-1248 hsa-miR-5787 hsa-miR-1273h-5p hsa-miR-4789-3p hsa-miR-30c-1-3p hsa-miR-1-3p hsa-miR-6875-3p hsa-miR-7151-3p hsa-miR-4786-5p hsa-miR-340-5p hsa-miR-194-3p hsa-miR-6885-5p hsa-miR-148a-5p
hsa-miR-655-5p hsa-miR-30c-2-3p hsa-miR-4707-3p hsa-miR-6887-5p hsa-miR-4795-3p hsa-miR-6864-3p hsa-miR-150-5p hsa-miR-6847-3p hsa-miR-3913-5p hsa-miR-377-5p hsa-let-7b-3p hsa-miR-20b-3p
